Organism: Homo sapiens
Source: Harmonizome dataset GO Biological Process Annotations 2015
Set type: biological process

Genes (25):
TP53, THBD, XRCC5, PMAIP1, BRCA2, ANXA1, LIG4, BRCC3, CCND1, XRCC6, NIPBL, TP73, SFRP1, BLM, XRCC2, XRCC4, ERCC8, TP63, ERCC6, SFRP2, XRRA1, ERCC1, MSH2, CDKN1A, IKBIP

Gene set: response to x-ray
Any process that results in a change in state or activity of a cell or an organism (in terms of movement, secretion, enzyme production, gene expression, etc.) as a result of X-ray radiation. An X-ray is a form of electromagnetic radiation with a wavelength in the range of 10 nanometers to 100 picometers (corresponding to frequencies in the range 30 PHz to 3 EHz). (Gene Ontology, GO_0010165)
Link: http://amigo.geneontology.org/amigo/term/GO:0010165
